G-protein beta/gamma-subunit complex binding
Xenopus laevis, Gene Ontology annotations

Binding to a complex of G-protein beta/gamma subunits.

Identifier: GO:0031683
Parent terms: is a protein-containing complex binding
Aspect: molecular function
Evidence codes: IEA electronic annotation; ISS sequence or structural similarity

Genes annotated directly (1):
- pik3r5.S (phosphoinositide-3-kinase regulatory subunit 5 S homeolog): enables, ISS

Genes annotated directly: enables, IEA (26):
gna11.L, gna11.S, gna13.L, gna13.S, gna14.L, gna14.S, gna15.L, gna15.S, gnai1.L, gnai1.S, gnai2.L, gnai2.S, gnai3.S, gnal.L, gnal.S, gnao1.L, gnao1.S, gnaq.L, gnaq.S, gnas.L, gnas.S, gnat1.L, gnat1.S, gnat2.S, gnaz.L,
gnaz.S
